Organism: Gallus gallus
Source: miRDB v6.0
Method: targets predicted by MirTarget, scored from 50 to 100; a score above 80 is most likely real

Predicted targets, score 80 to 90 (8):
- CELF6 (CUGBP Elav-like family member 6)
- EBF2 (EBF transcription factor 2)
- KCND2 (potassium voltage-gated channel subfamily D member 2)
- LOC101752151 (uncharacterized LOC101752151)
- PLEKHD1 (pleckstrin homology and coiled-coil domain containing D1)
- PRSS35 (protease, serine 35)
- RNGTT (RNA guanylyltransferase and 5'-phosphatase)
- WISP2 (WNT1 inducible signaling pathway protein 2)

Transcript models since retired from RefSeq, score 80 or more (5):
XM_004949414, XM_015287588, XM_421181, XM_004940409, XM_015279063

microRNA: gga-miR-1779
